Disease: brain small vessel disease
Species: Homo sapiens
Database: Alliance of Genome Resources disease annotations
Description: A brain disease characterized by abnormalities in the small blood vessels in the brain.
Identifier: DOID:0112313
Synonyms: brain small vessel diseases; BSVD; cerebral microangiopathies; cerebral microangiopathy; cerebral small vessel disease; cerebral small vessel diseases
Parent terms: is a cerebrovascular disease
Child terms with annotated genes: autosomal recessive brain small vessel disease 2B (1); brain small vessel disease 4 (1); brain small vessel disease 5 with osteoporosis (1); brain small vessel disease 6 with leukoencephalopathy (1); CST3-related cerebral amyloid angiopathy (2); brain small vessel disease 1 (1); autosomal dominant brain small vessel disease 2A (1); brain small vessel disease 3 (1); Fabry disease (6); MELAS syndrome (5)
Evidence codes: IAGP association of genotype and phenotype; IEP expression pattern

Associated genes (6):
- FGA (fibrinogen alpha chain): implicated, IAGP PMID:17951283
- H19 (H19 imprinted maternally expressed transcript): marker, IEP PMID:33541284
- NR1D1 (nuclear receptor subfamily 1 group D member 1): implicated, IAGP PMID:23083441
- SELP (selectin P): marker, IEP PMID:20885295
- FGG (fibrinogen gamma chain): implicated, IAGP PMID:17951283
- THBD (thrombomodulin): marker, IEP PMID:22170884

Further genes annotated to more specific terms (19):
- CTSA (cathepsin A)
- IL1A (interleukin 1 alpha)
- COLGALT1 (collagen beta(1-O)galactosyltransferase 1)
- COL4A1 (collagen type IV alpha 1 chain)
- COL4A2 (collagen type IV alpha 2 chain)
- MT-CO3 (mitochondrially encoded cytochrome c oxidase III)
- CST3 (cystatin C)
- ITM2B (integral membrane protein 2B)
- MT-ND1 (mitochondrially encoded NADH dehydrogenase 1)
- NIT1 (nitrilase 1)
- NAGA (alpha-N-acetylgalactosaminidase)
- MT-TL1 (mitochondrially encoded tRNA leucine 1 (UUA/G))
- ACE (angiotensin I converting enzyme)
- ARHGEF15 (Rho guanine nucleotide exchange factor 15)
- AGT (angiotensinogen)
- MT-ND5 (mitochondrially encoded NADH dehydrogenase 5)
- GLA (galactosidase alpha)
- VDR (vitamin D receptor)
- MRM2 (mitochondrial rRNA methyltransferase 2)
